Organism: Homo sapiens
Source: Harmonizome dataset Reactome Pathways 2024
Set type: pathway
Association: protein-pathway associations from curated pathways
Measurement: association by literature curation

Genes (21):
PPA2, LARS2, HARS2, CARS2, NARS2, QARS1, VARS2, IARS2, FARS2, MARS2, EARS2, TARS2, PARS2, AARS2, WARS2, YARS2, GARS1, SARS2, RARS2, KARS1, DARS2

Set: Mitochondrial tRNA aminoacylation
Link: https://reactome.org/PathwayBrowser/#/R-HSA-379726
